GO term: protein lysine deacetylase activity
Species: Candida dubliniensis CD36
Database: Gene Ontology annotations
Description: Catalysis of the reaction: Removal of an acetyl group from a lysine residue in a protein.
Identifier: GO:0033558
Synonyms: protein deacetylase activity
Parent terms: is a deacetylase activity; is a catalytic activity, acting on a protein
Child terms with annotated genes: histone deacetylase activity (5)
Aspect: molecular function
Evidence codes: IEA electronic annotation

Genes annotated directly (2):
- RPD31 (histone deacetylase): enables, IEA
- HST2 (histone deacetylase): enables, IEA

Further genes annotated to more specific terms (4):
HDA1, HOS2, HST1, RPD3
